GO term: pattern specification process
Species: Mus musculus
Database: Gene Ontology annotations
Description: Any developmental process that results in the creation of defined areas or spaces within an organism to which cells respond and eventually are instructed to differentiate.
Identifier: GO:0007389
Parent terms: is a multicellular organismal process; part of multicellular organism development
Child terms with annotated genes: regionalization (436); segment specification (22); axis specification (105); specification of symmetry (143); embryonic pattern specification (86); head segmentation (5); lung pattern specification process (1); cell fate commitment involved in pattern specification (9); neural plate pattern specification (7); specification of axis polarity (4); pattern specification involved in metanephros development (4)
Aspect: biological process
Further genes annotated only to more specific terms: 424
Evidence codes: IBA biological aspect of ancestor; IDA direct assay; IEA electronic annotation; IGI genetic interaction; IMP mutant phenotype

Genes annotated directly (56):
- Tbx1 (T-box 1): acts upstream of or within, IMP (occurs in 1st branchial arch mandibular component mesenchyme derived from neural crest) PMID:15385444; IMP (occurs in otocyst) PMID:15652707; IGI with Crkl (occurs in 3rd branchial pouch) PMID:16399080; IGI with Crkl (occurs in 4th branchial pouch) PMID:16399080
- Bmpr1a (bone morphogenetic protein receptor, type 1A): acts upstream of or within, IMP (occurs in palatal shelf) PMID:15716346
- Hoxd12 (homeobox D12): acts upstream of or within, IGI with Hoxd11 (occurs in hand) PMID:8900279; IGI with Hoxd11 (occurs in foot) PMID:8900279; IGI with Hoxd13 (occurs in hand) PMID:8900279; IGI with Hoxd13 (occurs in foot) PMID:8900279
- Gli3 (GLI-Kruppel family member GLI3): acts upstream of or within, IGI with Gli2 (occurs in trunk somite) PMID:14602680; IGI with Shh (occurs in trunk somite) PMID:14602680
- Shroom3 (shroom family member 3): acts upstream of or within, IMP PMID:10589677
- Asph (aspartate-beta-hydroxylase): acts upstream of or within, IMP (occurs in hand) PMID:11773073; IMP (occurs in foot) PMID:11773073
- Nog (noggin): acts upstream of or within, IMP (occurs in forebrain) PMID:12397106
- Gli2 (GLI-Kruppel family member GLI2): acts upstream of or within, IGI with Gli3 (occurs in trunk somite) PMID:14602680; IMP (occurs in cerebellum) PMID:8575294 | involved in, IDA PMID:16880529
- Alx3 (aristaless-like homeobox 3): acts upstream of or within, IGI with Alx4 (occurs in hand) PMID:11641221; IGI with Alx4 (occurs in foot) PMID:11641221
- Rnf111 (ring finger protein 111): acts upstream of or within, IMP (occurs in embryo) PMID:11298452
- Eya1 (EYA transcriptional coactivator and phosphatase 1): acts upstream of or within, IGI with Six1 (occurs in 3rd branchial pouch) PMID:16530750; IMP (occurs in otocyst) PMID:16916509
- Grhl3 (grainyhead like transcription factor 3): acts upstream of or within, IMP (occurs in neural tube) PMID:14608380
- Tbx5 (T-box 5): acts upstream of or within, IMP (occurs in impulse conducting system) PMID:15289437 | involved in, IBA
- Fst (follistatin): acts upstream of or within, IMP (occurs in lower jaw incisor epithelium) PMID:15525533
- Nkx2-1 (NK2 homeobox 1): acts upstream of or within, IGI with Gsx2 (occurs in telencephalon) PMID:12930780
- Lhx1 (LIM homeobox protein 1): acts upstream of or within, IGI with Foxa2 (occurs in extraembryonic visceral endoderm) PMID:10498685; IMP (occurs in metanephros) PMID:15930111
- Hey2 (hairy/enhancer-of-split related with YRPW motif 2): acts upstream of or within, IGI with Hes1 (occurs in organ of Corti) PMID:18302773; IGI with Hes5 (occurs in organ of Corti) PMID:18302773; IMP (occurs in organ of Corti) PMID:18302773
- Ihh (Indian hedgehog): acts upstream of or within, IMP (occurs in hand) PMID:9671585; IMP (occurs in foot) PMID:9671585
- Bmp7 (bone morphogenetic protein 7): acts upstream of or within, IMP PMID:7590254
- Hes1 (hes family bHLH transcription factor 1): acts upstream of or within, IGI with Hey2 PMID:18302773; IMP PMID:18302773
- Uncx (UNC homeobox): acts upstream of or within, IMP (occurs in trunk somite) PMID:10804168; IMP (occurs in trunk somite) PMID:10804169
- Smo (smoothened, frizzled class receptor): acts upstream of or within, IMP (occurs in 1st branchial arch mandibular component) PMID:15107405 | involved in, IBA
- Zic3 (zinc finger protein of the cerebellum 3): acts upstream of or within, IMP PMID:11959836
- Foxa2 (forkhead box A2): acts upstream of or within, IGI with Gata4 (occurs in extraembryonic visceral endoderm) PMID:10498685
- Bmp5 (bone morphogenetic protein 5): acts upstream of or within, IMP PMID:1339316
- Zeb1 (zinc finger E-box binding homeobox 1): acts upstream of or within, IMP (occurs in axial skeleton) PMID:9389660; IMP (occurs in forelimb) PMID:9389660; IMP (occurs in hindlimb) PMID:9389660; IMP (occurs in maxilla) PMID:9389660; 3 more
- Smad2 (SMAD family member 2): acts upstream of or within, IGI with Acvr2b PMID:17849440
- Acvr2b (activin receptor IIB): acts upstream of or within, IGI with Smad2 PMID:17849440 | involved in, IBA
- Cdx1 (caudal type homeobox 1): acts upstream of or within, IMP PMID:11959827
- Rfng (RFNG O-fucosylpeptide 3-beta-N-acetylglucosaminyltransferase): involved in, IEA
- Apc (APC, WNT signaling pathway regulator): acts upstream of or within, IMP (occurs in liver lobe) PMID:16740478 | involved in, IBA
- Gsx2 (GS homeobox 2): acts upstream of or within, IMP PMID:11731457; IMP (occurs in telencephalon) PMID:12724834; IGI with Nkx2-1 (occurs in telencephalon) PMID:12930780; IMP (occurs in neural tube lateral wall) PMID:15930101
- Hoxa2 (homeobox A2): acts upstream of or within, IMP (occurs in branchial arch) PMID:7903600; IMP (occurs in branchial arch) PMID:7903601
- C2cd3 (C2 calcium-dependent domain containing 3): acts upstream of or within, IMP PMID:19004860
- Lfng (LFNG O-fucosylpeptide 3-beta-N-acetylglucosaminyltransferase): involved in, IEA
- Crkl (Crk like proto-oncogene, adaptor protein): acts upstream of or within, IGI with Tbx1 (occurs in 3rd branchial pouch) PMID:16399080; IGI with Tbx1 (occurs in 4th branchial pouch) PMID:16399080
- Alx4 (aristaless-like homeobox 4): acts upstream of or within, IGI with Alx3 (occurs in hand) PMID:11641221; IGI with Alx3 (occurs in foot) PMID:11641221
- Six1 (sine oculis-related homeobox 1): acts upstream of or within, IGI with Eya1 (occurs in 3rd branchial pouch) PMID:16530750; IMP (occurs in otic pit) PMID:16916509
- Cdx2 (caudal type homeobox 2): acts upstream of or within, IMP PMID:11959827
- Zic1 (zinc finger protein of the cerebellum 1): involved in, IDA PMID:9070329
- Ptch1 (patched 1): acts upstream of or within, IMP (occurs in foot) PMID:9262482
- Dchs1 (dachsous cadherin related 1): acts upstream of or within, IMP (occurs in mitral valve leaflet) PMID:26258302 | involved in, IMP (part of mitral valve morphogenesis; part of anatomical structure morphogenesis; occurs in mitral valve leaflet) PMID:26258302
- Hoxa5 (homeobox A5): acts upstream of or within, IMP (occurs in thoracic segment skeleton) PMID:11900462
- Rax (retina and anterior neural fold homeobox): acts upstream of or within, IMP (occurs in autopod) PMID:13970082
- Shh (sonic hedgehog signaling molecule): acts upstream of or within, IMP (occurs in cochlea) PMID:12231626; IGI with Gli3 (occurs in trunk somite) PMID:14602680
- Syngap1 (synaptic Ras GTPase activating protein 1 homolog (rat)): acts upstream of or within, IMP (occurs in barrel cortex) PMID:16452659
- Nrg3 (neuregulin 3): acts upstream of or within, IMP (occurs in surface ectoderm) PMID:10723730
- Hoxd11 (homeobox D11): acts upstream of or within, IGI with Hoxd12 (occurs in hand) PMID:8900279; IGI with Hoxd12 (occurs in foot) PMID:8900279; IGI with Hoxd13 (occurs in hand) PMID:8900279; IGI with Hoxd13 (occurs in foot) PMID:8900279
- Ascl1 (achaete-scute family bHLH transcription factor 1): acts upstream of or within, IMP (occurs in neural tube lateral wall) PMID:15930101
- Hoxd13 (homeobox D13): acts upstream of or within, IMP (occurs in limb) PMID:11850178; IMP (occurs in limb) PMID:8106170; IGI with Hoxd11 (occurs in hand) PMID:8900279; IGI with Hoxd11 (occurs in foot) PMID:8900279; 2 more
- Trp63 (transformation related protein 63): acts upstream of or within, IMP PMID:10227294
- Chrd (chordin): acts upstream of or within, IMP (occurs in future forebrain) PMID:12397106 | involved in, IEA
- Mfng (MFNG O-fucosylpeptide 3-beta-N-acetylglucosaminyltransferase): involved in, IEA
- Pax1 (paired box 1): acts upstream of or within, IMP (occurs in thoracic segment skeleton) PMID:11900462
- Sostdc1 (sclerostin domain containing 1): acts upstream of or within, IMP (occurs in lower jaw tooth) PMID:16179481
- Mdga2 (MAM domain containing glycosylphosphatidylinositol anchor 2): acts upstream of or within, IMP PMID:1633717

Genes annotated directly: involved in, IBA (5):
- Acvr2a (activin receptor IIA)
- Apc2 (APC regulator of WNT signaling pathway 2)
- Cramp1 (cramped chromatin regulator 1)
- Osr1 (odd-skipped related transcription factor 1)
- Osr2 (odd-skipped related 2)
